# 17429429-Table1

Organism: Homo sapiens
Source: Harmonizome dataset GeneSigDB Published Gene Signatures
Set type: PubMedID
Association: gene-PubMedID associations by PubMedID of publication reporting gene signature
Measurement: association by data aggregation

Genes (28):
FABP4, CCL25, PRSS16, DTX1, BOP1, CD83, CSTB, CTSL, SCNN1A, LMO1, GAPDH, DIRAS2, DYNLT5, FABP9, FTL, DGAT2, CDO1, MRPL38, EEF2, FABP3, CCL8, COX8BP, FKBP6, RB1CC1, ARPP21,
TUBB, IL22, CIDEA

Study: PMID:17429429
Link: http://genesigdb.org/genesigdb/signaturedetail.jsp?signatureId=17429429-Table1
